Liddle syndrome
Caenorhabditis elegans, Alliance of Genome Resources disease annotations

A renal tubular transport disease that is characterized by hypertension and hypokalemia caused by dysregulation of epithelial sodium channels causing over expression of the channel.

Identifier: DOID:0050477
Synonyms: Liddle's syndrome; LIDLS; pseudoaldosteronism
Parent terms: is a syndrome; is a renal tubular transport disease
Evidence codes: IEA electronic annotation

Associated genes (12):
- asic-1 (Degenerin-like protein asic-1): implicated via orthology, IEA based on SCNN1B (Hsa), Scnn1b (Mmu)
- asic-2 (Degenerin-like protein asic-2): implicated via orthology, IEA based on SCNN1B (Hsa), Scnn1b (Mmu)
- deg-1 (Degenerin deg-1): implicated via orthology, IEA based on SCNN1B (Hsa), Scnn1b (Mmu)
- del-1 (Amiloride-sensitive sodium channel subunit alpha;Degenerin del-1): implicated via orthology, IEA based on SCNN1A (Hsa), SCNN1B (Hsa), SCNN1G (Hsa), Scnn1b (Mmu)
- del-4 (Amiloride-sensitive sodium channel): implicated via orthology, IEA based on SCNN1A (Hsa), SCNN1B (Hsa), SCNN1G (Hsa), Scnn1b (Mmu)
- hecw-1 (E3 ubiquitin-protein ligase hecw-1): implicated via orthology, IEA based on RSP5 (Sce)
- mec-10 (Degenerin mec-10): implicated via orthology, IEA based on SCNN1A (Hsa), SCNN1B (Hsa), SCNN1G (Hsa), Scnn1b (Mmu)
- mec-4 (Degenerin mec-4): implicated via orthology, IEA based on SCNN1A (Hsa), SCNN1B (Hsa), SCNN1G (Hsa), Scnn1b (Mmu)
- unc-105 (Degenerin-like protein unc-105): implicated via orthology, IEA based on SCNN1B (Hsa), Scnn1b (Mmu)
- unc-8 (Degenerin unc-8): implicated via orthology, IEA based on SCNN1A (Hsa), SCNN1B (Hsa), SCNN1G (Hsa), Scnn1b (Mmu)
- wwp-1 (E3 ubiquitin-protein ligase wwp-1): implicated via orthology, IEA based on RSP5 (Sce)
- Y92H12A.2 (E3 ubiquitin-protein ligase;HECT-type E3 ubiquitin transferase): implicated via orthology, IEA based on RSP5 (Sce)
